Organism: Drosophila melanogaster
Source: Alliance of Genome Resources curated wild-type expression (part 4 of 5)

Genes expressed here, continued:
- Dfd: (embryonic stage 13, RNA in situ); (embryonic stage 14, RNA in situ); 2 more
- neb: (embryonic stage 13, RNA in situ) PMID:9396743
- TTLL5: (embryonic stage 15, RNA in situ); (embryonic stage 16, RNA in situ); 2 more
- Pvf2: (embryonic stage 11, RNA in situ) PMID:11955438; (embryonic stage 13, RNA in situ) PMID:11955438; 1 more
- Akap200: (third instar larval stage, in situ reporter) PMID:29138279
- Octbeta1R: (larval stage, in situ reporter) PMID:22553037; (embryonic stage 14, RNA in situ); 3 more
- tweek: (embryonic stage 15, RNA in situ) PMID:19640479
- Hmx: (embryonic stage 16, RNA in situ) PMID:11091080; (embryonic stage 15, RNA in situ) PMID:11091080
- CG16952: (embryonic stage 16, RNA in situ); (embryonic stage 13, RNA in situ); 2 more
- Gen: (embryonic stage 13, RNA in situ); (embryonic stage 14, RNA in situ); 2 more
- Tmtc3: (embryonic stage 16, RNA in situ); (embryonic stage 14, RNA in situ); 2 more
- Hsp83: (embryonic stage 16, RNA in situ); (embryonic stage 14, RNA in situ); 2 more
- pad: (embryonic stage 16, RNA in situ); (embryonic stage 13, RNA in situ); 2 more
- Tom7 (Translocase of outer membrane 7): (wandering third instar larval stage, in situ reporter)
- CycB: (embryonic stage 16, RNA in situ); (embryonic stage 15, RNA in situ); 2 more
- Pis: (embryonic stage 13, RNA in situ); (embryonic stage 14, RNA in situ); 2 more
- Sf3a1: (embryonic stage 14, RNA in situ); (embryonic stage 16, RNA in situ); 2 more
- NetB: (embryonic stage 16, RNA in situ); (embryonic stage 14, RNA in situ); 2 more
- Calr: (third instar larval stage, RNA in situ) PMID:14508319
- FoxP: (embryonic stage 13, RNA in situ); (embryonic stage 14, RNA in situ); 3 more
- Nna1: (third instar larval stage, in situ reporter) PMID:20620870
- Manf: (embryonic stage 13, immunohistochemistry) PMID:19164766; (embryonic stage 13, RNA in situ) PMID:19164766
- N: (embryonic stage 15, RNA in situ) PMID:3123218
- Unr: (embryonic stage 13, RNA in situ); (embryonic stage 14, RNA in situ); 2 more
- mir-92a: (embryonic stage 10, RNA in situ) PMID:16330759; (early extended germ band stage, RNA in situ) PMID:16330759; 3 more
- CG6791: (embryonic stage 13, RNA in situ); (embryonic stage 16, RNA in situ); 2 more
- Hmbs: (wandering third instar larval stage, in situ reporter)
- Rif1: (embryonic stage 13, RNA in situ); (embryonic stage 14, RNA in situ); 2 more
- Vha100-1: (embryonic stage 14, RNA in situ); (embryonic stage 15, RNA in situ); 2 more
- TBC1d7: (embryonic stage 15, RNA in situ); (embryonic stage 16, RNA in situ); 2 more
- Ote: (embryonic stage 15, RNA in situ); (embryonic stage 16, RNA in situ); 2 more
- Cap-G: (embryonic stage 15, RNA in situ); (embryonic stage 14, RNA in situ); 2 more
- Trhn: (embryonic stage 16, RNA in situ); (embryonic stage 14, RNA in situ); 2 more
- B4: (wandering third instar larval stage, in situ reporter)
- Taf3: (embryonic stage 14, RNA in situ); (embryonic stage 13, RNA in situ); 2 more
- geminin: (embryonic stage 13, RNA in situ); (embryonic stage 15, RNA in situ); 2 more
- Sf3b2: (embryonic stage 13, RNA in situ); (embryonic stage 14, RNA in situ); 2 more
- mGluR: (larval stage, immunohistochemistry) PMID:18280750
- sordd1: (embryonic stage 14, RNA in situ); (embryonic stage 16, RNA in situ); 2 more
- insc: (embryonic stage, northern) PMID:8626022; (embryonic stage 13, RNA in situ); 7 more
- Dys: (embryonic stage 16, RNA in situ) PMID:17543506; (embryonic stage 17(i), RNA in situ) PMID:17543506; 10 more
- zld: (embryonic stage 14, RNA in situ); (embryonic stage 15, RNA in situ); 2 more
- nSyb: (embryonic stage 15, RNA in situ); (embryonic stage 14, RNA in situ); 3 more
- Kdm5: (embryonic stage 13, RNA in situ); (embryonic stage 14, RNA in situ); 2 more
- amon: (embryonic stage 16, RNA in situ); (embryonic stage 15, northern) PMID:10436051; 7 more
- CG32809: (embryonic stage 13, RNA in situ); (embryonic stage 14, RNA in situ); 2 more
- Polr3I: (embryonic stage 16, RNA in situ); (embryonic stage 13, RNA in situ); 2 more
- wls: (embryonic stage 15, RNA in situ); (embryonic stage 16, RNA in situ); 2 more
- prt: (third instar larval stage, immunohistochemistry) PMID:22017990
- CG7766: (embryonic stage 15, RNA in situ); (embryonic stage 14, RNA in situ); 2 more
- alpha-Est10: (wandering third instar larval stage, in situ reporter)
- CadN (Cadherin-N): (dorsal closure stage, RNA in situ) PMID:8816799; (embryonic stage 16, RNA in situ) PMID:8816799; 7 more
- CG30496: (embryonic stage 14, RNA in situ); (embryonic stage 16, RNA in situ); 2 more
- CG11456: (embryonic stage 16, RNA in situ); (embryonic stage 13, RNA in situ); 2 more
- CG13377: (embryonic stage 14, RNA in situ) PMID:19519879; (embryonic stage 17, RNA in situ) PMID:19519879; 2 more
- RnrS: (embryonic stage 16, RNA in situ); (embryonic stage 14, RNA in situ); 3 more
- vvl: (embryonic stage 15, immunohistochemistry) PMID:22796650; (wandering third instar larval stage, in situ reporter) PMID:22174086; 1 more
- Sf3b6: (embryonic stage 14, RNA in situ); (embryonic stage 15, RNA in situ); 2 more
- CR43276: (wandering third instar larval stage, in situ reporter)
- CG30015: (wandering third instar larval stage, in situ reporter)
- Rab6: (third instar larval stage, in situ reporter) PMID:22000105; (embryonic stage 16, RNA in situ); 3 more
- CtIP: (embryonic stage 16, RNA in situ); (embryonic stage 14, RNA in situ); 2 more
- fd96Cb: (embryonic stage 13, RNA in situ); (embryonic stage 14, RNA in situ); 2 more
- Bap111: (embryonic stage 15, RNA in situ); (embryonic stage 13, RNA in situ); 2 more
- br: (pharate adult stage P14, immunohistochemistry) PMID:19883497; (prepupal stage P4(i), immunohistochemistry) PMID:19883497; 35 more
- Polr2E: (embryonic stage 13, RNA in situ); (embryonic stage 16, RNA in situ); 2 more
- Bap60: (embryonic stage 14, RNA in situ) PMID:16083904; (embryonic stage 14, RNA in situ); 3 more
- mahe: (third instar larval stage, immunohistochemistry) PMID:26400611
- mad2: (embryonic stage 16, RNA in situ); (embryonic stage 15, RNA in situ); 2 more
- alrm: (embryonic stage 15, RNA in situ); (embryonic stage 14, RNA in situ); 2 more
- fra: (embryonic stage 13, RNA in situ); (embryonic stage 14, RNA in situ); 2 more
- Dref: (embryonic stage 15, RNA in situ); (embryonic stage 16, RNA in situ); 2 more
- CG14253: (wandering third instar larval stage, in situ reporter)
- tsu: (embryonic stage 15, RNA in situ); (embryonic stage 14, RNA in situ); 2 more
- Rnp4F: (embryonic stage 16, RNA in situ); (embryonic stage 14, RNA in situ) PMID:17582706; 5 more
- Mapmodulin: (embryonic stage 13, RNA in situ); (embryonic stage 14, RNA in situ); 2 more
- MFS3: (embryonic stage 14, RNA in situ); (embryonic stage 16, RNA in situ); 2 more
- pzg: (embryonic stage 15, RNA in situ); (embryonic stage 16, RNA in situ); 2 more
- CG32354: (embryonic stage 14, RNA in situ); (embryonic stage 13, RNA in situ); 2 more
- Prp16: (embryonic stage 15, RNA in situ); (embryonic stage 13, RNA in situ); 2 more
- nemy: (embryonic stage 13, RNA in situ); (third instar larval stage, in situ reporter) PMID:19064935; 4 more
- SelR: (embryonic stage, RNA in situ) PMID:24212093
- mim: (third instar larval stage, in situ reporter) PMID:36067766
- kdn: (embryonic stage 16, RNA in situ); (embryonic stage 13, RNA in situ); 2 more
- Pdcd4: (embryonic stage 15, RNA in situ); (embryonic stage 13, RNA in situ); 2 more
- sd: (embryonic stage 15, immunohistochemistry) PMID:23389965; (embryonic stage 14, RNA in situ); 10 more
- kat-60L1: (embryonic stage 15, RNA in situ); (embryonic stage 14, RNA in situ); 2 more
- Mps1: (embryonic stage 15, RNA in situ); (embryonic stage 13, RNA in situ); 2 more
- Idh3a: (embryonic stage 13, RNA in situ); (embryonic stage 16, RNA in situ); 2 more
- axed: (larval stage, in situ reporter) PMID:28683272
- CSN3: (embryonic stage 13, RNA in situ); (embryonic stage 16, RNA in situ); 2 more
- Rab7: (third instar larval stage, in situ reporter) PMID:22000105
- Sidpn: (embryonic stage 13, RNA in situ); (embryonic stage 14, RNA in situ); 2 more
- Muted: (embryonic stage 13, RNA in situ); (embryonic stage 15, RNA in situ); 2 more
- CG13928 (uncharacterized protein): (embryonic stage 14, RNA in situ); (embryonic stage 16, RNA in situ); 2 more
- CG32176: (embryonic stage 16, RNA in situ); (embryonic stage 13, RNA in situ); 2 more
- GABA-B-R1: (embryonic stage 15, RNA in situ) PMID:11168554; (embryonic stage 17, RNA in situ) PMID:11168554; 2 more
- tna: (embryonic stage 14, RNA in situ); (embryonic stage 15, RNA in situ); 2 more
- GLS: (embryonic stage 16, RNA in situ); (embryonic stage 15, RNA in situ); 2 more
- fuss: (embryonic stage 16, immunohistochemistry) PMID:30730884; (embryonic stage 13, RNA in situ) PMID:22874913; 9 more
- DIP-alpha: (embryonic stage 14, RNA in situ); (third instar larval stage, in situ reporter) PMID:26687361; 3 more
- CG32817: (embryonic stage 13, RNA in situ); (embryonic stage 16, RNA in situ); 2 more
- lncRNA:roX1: (dorsal closure stage, RNA in situ) PMID:9038336; (embryonic stage 14, RNA in situ); 20 more
- Ndfip: (embryonic stage 14, RNA in situ); (embryonic stage 15, RNA in situ); 2 more
- sca: (third instar larval stage, transcript expression) PMID:2125959
- shakB (shaking B): (embryonic stage 16, RNA in situ) PMID:10440730; (embryonic stage 14, RNA in situ) PMID:10440730; 2 more
- mre11: (embryonic stage 14, RNA in situ); (embryonic stage 16, RNA in situ); 2 more
- blp: (second instar larval stage, in situ reporter) PMID:11179663; (third instar larval stage, in situ reporter) PMID:11179663
- Mgat2 (Mannosyl (alpha-1,6-)-glycoprotein beta-1,2-N-acetylglucosaminyltransferase): (embryonic stage 13, RNA in situ); (embryonic stage 14, RNA in situ); 2 more
- CG3408: (embryonic stage 14, RNA in situ); (embryonic stage 16, RNA in situ); 2 more
- Toll-7: (embryonic stage 14, RNA in situ); (embryonic stage 15, RNA in situ); 2 more
- Klp3A (Kinesin-like protein at 3A): (embryonic stage 13, RNA in situ); (embryonic stage 14, RNA in situ); 2 more
- Mcm5: (embryonic stage 13, RNA in situ); (embryonic stage 14, RNA in situ); 2 more
- Cep135: (embryonic stage 14, RNA in situ); (embryonic stage 13, RNA in situ); 2 more
- Vav: (embryonic stage 13, RNA in situ); (embryonic stage 16, RNA in situ); 2 more
- gsb-n (gooseberry-neuro): (embryonic stage 13, immunohistochemistry) PMID:23886579; (embryonic stage 13, RNA in situ); 6 more
- par-1: (wandering third instar larval stage, in situ reporter)
- Rop: (embryonic stage 13, RNA in situ); (embryonic stage 14, RNA in situ); 2 more
- pxb: (embryonic stage 14, RNA in situ); (embryonic stage 16, RNA in situ); 2 more
- NfI: (embryonic stage 13, RNA in situ); (embryonic stage 15, RNA in situ); 2 more
- Polr2D: (embryonic stage 16, RNA in situ); (embryonic stage 13, RNA in situ); 2 more
- drl: (embryonic stage 16, RNA in situ); (embryonic stage 15, RNA in situ); 3 more
- CG11151: (embryonic stage 13, RNA in situ); (embryonic stage 14, RNA in situ); 2 more
- Ktl: (embryonic stage 15, RNA in situ); (embryonic stage 16, RNA in situ); 2 more
- mab-21: (embryonic stage 13, RNA in situ); (embryonic stage 15, RNA in situ); 2 more
- Eph: (embryonic stage, immunohistochemistry) PMID:10356296; (embryonic stage 16, RNA in situ) PMID:10356296; 1 more
- clu: (third instar larval stage, immunohistochemistry) PMID:23342118
- Lipt2: (embryonic stage 16, RNA in situ); (embryonic stage 15, RNA in situ); 2 more
- shv: (embryonic stage 16, RNA in situ); (embryonic stage 15, RNA in situ); 2 more
- eIF5: (embryonic stage 13, RNA in situ); (embryonic stage 15, RNA in situ); 2 more
- Nckx30C: (embryonic stage 13, RNA in situ) PMID:10545508; (embryonic stage 14, RNA in situ) PMID:10545508; 4 more
- CG9588: (embryonic stage 14, RNA in situ); (embryonic stage 16, RNA in situ); 2 more
- D19A: (embryonic stage 13, RNA in situ); (embryonic stage 16, RNA in situ); 2 more
- gkt: (embryonic stage 15, RNA in situ); (embryonic stage 14, RNA in situ); 2 more
- Tg: (embryonic stage 14, RNA in situ); (embryonic stage 13, RNA in situ); 2 more
- Abd-B: (embryonic stage 15, immunohistochemistry) PMID:16319117; (embryonic stage 15, RNA in situ); 3 more
- pdm2 (POU domain protein 2): (larval stage, in situ reporter) PMID:27126188; (embryonic stage 14, RNA in situ); 3 more
- Tbce: (embryonic stage, immunohistochemistry) PMID:19297412
- CG10939: (wandering third instar larval stage, in situ reporter)
- Su(var)205: (embryonic stage 15, RNA in situ); (embryonic stage 14, RNA in situ); 2 more
- hfp: (embryonic stage 15, RNA in situ); (embryonic stage 14, RNA in situ); 2 more
- Rab35: (third instar larval stage, in situ reporter) PMID:22000105
- Lim1 (LIM homeobox 1): (embryonic stage 15, RNA in situ); (embryonic stage 14, RNA in situ); 5 more
- Sry-delta (Serendipity delta): (embryonic stage 14, immunohistochemistry) PMID:2511050; (embryonic stage 13, immunohistochemistry) PMID:2511050; 5 more
- Naa80: (embryonic stage 15, RNA in situ); (embryonic stage 14, RNA in situ); 2 more
- Lk6: (third instar larval stage, in situ reporter); (wandering third instar larval stage, in situ reporter)
- CG18599: (embryonic stage 15, RNA in situ); (embryonic stage 16, RNA in situ); 2 more
- stan: (embryonic stage 16, RNA in situ); (embryonic stage 17(ii), immunohistochemistry) PMID:17321750; 4 more
- Gp150 (Gp150): (embryonic stage, in situ reporter) PMID:9738875; (third instar larval stage, in situ reporter) PMID:12324943
- RhoGAP1A: (embryonic stage 14, RNA in situ); (embryonic stage 13, RNA in situ); 2 more
- Nup50: (embryonic stage 15, RNA in situ); (embryonic stage 13, RNA in situ); 2 more
- Ets21C: (embryonic stage 14, RNA in situ); (embryonic stage 15, RNA in situ); 3 more
- sov: (embryonic stage 16, RNA in situ); (embryonic stage 13, RNA in situ); 2 more
- Sp1: (larval stage, RNA in situ) PMID:10559487; (embryonic stage 15, RNA in situ) PMID:20353601
- Vha44: (embryonic stage 14, RNA in situ); (embryonic stage 15, RNA in situ); 2 more
- Men (Malic enzyme): (embryonic stage 14, RNA in situ); (embryonic stage 15, RNA in situ); 2 more
- Ubc6: (wandering third instar larval stage, in situ reporter)
- CG18011: (embryonic stage 14, RNA in situ); (embryonic stage 16, RNA in situ); 2 more
- tey: (embryonic stage 16, in situ reporter) PMID:15366011; (embryonic stage 14, in situ reporter) PMID:15366011; 5 more
- CG42673 (uncharacterized protein): (embryonic stage 13, RNA in situ); (embryonic stage 15, RNA in situ); 2 more
- polo: (larval stage, RNA in situ) PMID:1660828
- lark: (embryonic stage 14, RNA in situ); (embryonic stage 16, RNA in situ); 2 more
- wds (will die slowly): (embryonic stage 14, RNA in situ); (embryonic stage 15, RNA in situ); 2 more
- Atet: (embryonic stage 14, RNA in situ); (embryonic stage 13, RNA in situ); 2 more
- Men-b: (embryonic stage 16, RNA in situ); (wandering third instar larval stage, in situ reporter); 3 more
- Syx6: (embryonic stage 13, RNA in situ); (embryonic stage 16, RNA in situ); 2 more
- CG6847 (uncharacterized protein): (embryonic stage 14, RNA in situ); (embryonic stage 16, RNA in situ); 2 more
- Wnt4: (embryonic stage 15, RNA in situ); (embryonic stage 11, RNA in situ) PMID:10498678; 3 more
- heph: (embryonic stage 16, RNA in situ); (embryonic stage 14, RNA in situ); 2 more
- cac: (embryonic stage 16, RNA in situ); (embryonic stage 14, RNA in situ); 2 more
- CG4887: (embryonic stage 15, RNA in situ); (embryonic stage 13, RNA in situ); 2 more
- rnh1: (embryonic stage 14, in situ reporter) PMID:11523794; (embryonic stage 16, in situ reporter) PMID:11523794; 6 more
- mor: (embryonic stage 12, northern) PMID:9891050; (embryonic stage 15, RNA in situ); 24 more
- mura: (embryonic stage 15, RNA in situ); (embryonic stage 16, RNA in situ); 2 more
- CG11248: (embryonic stage 16, RNA in situ); (embryonic stage 15, RNA in situ); 2 more
- Ten-m: (embryonic stage 15, immunohistochemistry) PMID:8070401; (wandering third instar larval stage, immunohistochemistry) PMID:9142491; 9 more
- Deaf1 (Deformed epidermal autoregulatory factor-1): (embryonic stage 15, RNA in situ); (embryonic stage 13, RNA in situ); 2 more
- tara: (embryonic stage 16, RNA in situ); (embryonic stage 15, RNA in situ); 2 more
- Naprt: (embryonic stage 13, RNA in situ); (embryonic stage 16, RNA in situ); 2 more
- salr: (embryonic stage 16, RNA in situ); (embryonic stage 15, RNA in situ); 2 more
- INPP5E: (wandering third instar larval stage, in situ reporter)
- cib: (embryonic stage 13, RNA in situ); (embryonic stage 15, RNA in situ); 2 more
- htk: (embryonic stage 15, RNA in situ); (embryonic stage 16, RNA in situ); 2 more
- His2Av: (embryonic stage 15, RNA in situ); (embryonic stage 13, RNA in situ); 2 more
- Kap-alpha3: (embryonic stage 13, RNA in situ); (embryonic stage 16, RNA in situ); 2 more
- Cipc: (embryonic stage 14, RNA in situ); (embryonic stage 13, RNA in situ); 2 more
- CSN1b: (embryonic stage 16, RNA in situ); (embryonic stage 14, RNA in situ); 2 more
- Eaat2: (embryonic stage 15, northern) PMID:9989583; (embryonic stage 16, northern) PMID:9989583
- ex: (wandering third instar larval stage, in situ reporter) PMID:9584098; (wandering third instar larval stage, in situ reporter)
- Crz: (third instar larval stage, immunohistochemistry) PMID:18181151; (third instar larval stage, immunohistochemistry) PMID:24361692; 4 more
- Grip75: (embryonic stage 16, RNA in situ); (embryonic stage 15, RNA in situ); 2 more
- CG17321: (embryonic stage 15, RNA in situ); (embryonic stage 14, RNA in situ); 2 more
- Fas2: (embryonic stage 17, immunohistochemistry) PMID:19409984
- CG17724: (embryonic stage 13, RNA in situ); (embryonic stage 15, RNA in situ); 2 more
- Tbcb: (embryonic stage 13, RNA in situ); (embryonic stage 15, RNA in situ); 2 more
- CG4972: (embryonic stage 13, RNA in situ); (embryonic stage 15, RNA in situ); 2 more
- BEAF-32: (embryonic stage 16, RNA in situ); (embryonic stage 15, RNA in situ); 2 more
- SRPK: (embryonic stage 15, RNA in situ); (embryonic stage 13, RNA in situ); 2 more
- Arl8: (embryonic stage 13, RNA in situ); (embryonic stage 15, RNA in situ); 2 more
- moody: (embryonic stage 14, RNA in situ); (embryonic stage 15, RNA in situ); 2 more
- babos: (embryonic stage 15, RNA in situ); (embryonic stage 16, RNA in situ); 2 more
- Pp2A-29B: (third instar larval stage, RNA in situ) PMID:1320961
- CG17803: (embryonic stage 14, RNA in situ); (embryonic stage 13, RNA in situ); 2 more
- CG9135 (uncharacterized protein): (embryonic stage 16, RNA in situ); (embryonic stage 15, RNA in situ); 2 more
- CG32982: (embryonic stage 15, RNA in situ); (embryonic stage 14, RNA in situ); 2 more
- Hem: (embryonic stage 15, northern) PMID:7643388; (embryonic stage 17, northern) PMID:7643388; 2 more
- CG16896: (embryonic stage 15, RNA in situ); (embryonic stage 13, RNA in situ); 2 more
- ZnT77C: (embryonic stage 16, RNA in situ); (embryonic stage 15, RNA in situ); 2 more
- rho-5: (embryonic stage 14, RNA in situ) PMID:21439629
- olf413: (embryonic stage 13, RNA in situ); (embryonic stage 16, RNA in situ); 2 more
- CG5282: (embryonic stage 13, RNA in situ); (embryonic stage 15, RNA in situ); 2 more
- su(Hw): (embryonic stage 14, RNA in situ); (embryonic stage 15, RNA in situ); 2 more
- fwe (flower): (embryonic stage 16, RNA in situ); (embryonic stage 13, RNA in situ); 2 more
- Spc105R: (embryonic stage 14, RNA in situ); (embryonic stage 13, RNA in situ); 2 more
- SP1173: (embryonic stage 13, RNA in situ); (embryonic stage 16, RNA in situ); 2 more
- CG9098: (embryonic stage 13, RNA in situ); (embryonic stage 16, RNA in situ); 2 more
- Sce: (embryonic stage 14, RNA in situ); (embryonic stage 16, RNA in situ); 2 more
- shep: (embryonic stage 13, RNA in situ); (embryonic stage 16, RNA in situ); 2 more
- COX5B: (embryonic stage 13, RNA in situ); (embryonic stage 16, RNA in situ); 2 more
- Hel89B: (embryonic stage 17, immunohistochemistry) PMID:8774890; (embryonic stage 14, RNA in situ); 9 more
- CG3176: (embryonic stage 13, RNA in situ); (embryonic stage 15, RNA in situ); 2 more
- Ank2: (embryonic stage 13, RNA in situ) PMID:10844021; (embryonic stage 13, RNA in situ); 9 more
- miple2: (embryonic stage 16, RNA in situ) PMID:16220264; (embryonic stage 17, RNA in situ) PMID:16220264
- egh: (third instar larval stage, in situ reporter) PMID:16979554
- SMC2: (embryonic stage 14, RNA in situ); (embryonic stage 13, RNA in situ); 2 more
- Bili: (embryonic stage 15, RNA in situ); (embryonic stage 14, RNA in situ); 2 more
- DCTN2-p50 (Dynactin 2, p50 subunit): (embryonic stage 13, RNA in situ); (embryonic stage 16, RNA in situ); 2 more
- sbr: (third instar larval stage, immunohistochemistry) PMID:27389771
- CG32066: (embryonic stage 15, RNA in situ); (embryonic stage 13, RNA in situ); 2 more
- REPTOR: (embryonic stage 13, RNA in situ); (embryonic stage 15, RNA in situ); 2 more
- AP-2alpha: (embryonic stage 14, RNA in situ); (embryonic stage 13, RNA in situ); 3 more
- Bub3: (embryonic stage 14, RNA in situ); (embryonic stage 16, RNA in situ); 2 more
- tutl: (embryonic stage 13, RNA in situ); (embryonic stage 16, RNA in situ); 2 more
- Act42A: (embryonic stage, RNA in situ) PMID:1694472
- Df31: (embryonic stage 15, RNA in situ); (embryonic stage 16, RNA in situ); 2 more
- Ndg: (embryonic stage 14, immunohistochemistry) PMID:30567930; (embryonic stage 16, immunohistochemistry) PMID:30567930
- CG8036: (embryonic stage 14, RNA in situ); (embryonic stage 13, RNA in situ); 2 more
- Tab2: (larval stage, in situ reporter) PMID:20702697
- CG6495: (embryonic stage 13, RNA in situ); (embryonic stage 15, RNA in situ); 2 more
- Lrp4 (LDL receptor related protein 4): (embryonic stage 16, RNA in situ); (embryonic stage 14, RNA in situ); 2 more
- Hey: (embryonic stage 13, RNA in situ); (embryonic stage 16, RNA in situ); 2 more
- Dnz1: (embryonic stage 14, RNA in situ); (embryonic stage 16, RNA in situ); 2 more
- CG17493: (embryonic stage 15, RNA in situ); (embryonic stage 14, RNA in situ); 2 more
- CG3955: (embryonic stage 13, RNA in situ); (embryonic stage 15, RNA in situ); 2 more
- Ada2b: (embryonic stage 14, RNA in situ); (embryonic stage 15, RNA in situ); 2 more
- ewg: (embryonic stage 13, RNA in situ); (embryonic stage 15, RNA in situ); 2 more
- Srp54 (Splicing regulatory protein 54): (embryonic stage 16, RNA in situ); (embryonic stage 14, RNA in situ); 2 more
- Eip75B: (wandering third instar larval stage, in situ reporter)
- HP1c: (embryonic stage 14, RNA in situ); (embryonic stage 13, RNA in situ); 2 more
- rpr: (embryonic stage 14, RNA in situ); (embryonic stage 15, RNA in situ); 2 more
- SP555: (embryonic stage 13, RNA in situ); (embryonic stage 16, RNA in situ); 2 more
- CDK2AP1: (embryonic stage 16, RNA in situ); (embryonic stage 13, RNA in situ); 2 more
- Aos1: (embryonic stage 13, RNA in situ); (embryonic stage 14, RNA in situ); 2 more
- neur: (embryonic stage 13, RNA in situ); (embryonic stage 15, RNA in situ); 2 more
- TBPH: (embryonic stage 16, RNA in situ); (embryonic stage 15, RNA in situ); 3 more
- smg: (embryonic stage 16, RNA in situ); (embryonic stage 15, RNA in situ); 2 more
- bi: (third instar larval stage, RNA in situ) PMID:1741374
- whd (withered): (wandering third instar larval stage, in situ reporter)
- CG14989: (embryonic stage 14, RNA in situ); (embryonic stage 15, RNA in situ); 2 more
- Cdk2 (Cyclin-dependent kinase 2): (embryonic stage 13, RNA in situ); (embryonic stage 15, RNA in situ); 2 more
- Npc2b: (embryonic stage 15, RNA in situ); (embryonic stage 13, RNA in situ); 2 more
- Rsf1: (embryonic stage 16, RNA in situ); (embryonic stage 15, RNA in situ); 2 more
- dac: (embryonic stage 16, RNA in situ); (embryonic stage 13, RNA in situ); 2 more
- mthl5: (embryonic stage 16, RNA in situ); (embryonic stage 15, RNA in situ); 2 more
- CG3008: (embryonic stage 13, RNA in situ); (embryonic stage 16, RNA in situ); 2 more
- dpr17: (embryonic stage 16, RNA in situ); (embryonic stage 13, RNA in situ); 2 more
- lov: (embryonic stage 16, RNA in situ); (embryonic stage 15, RNA in situ); 2 more
- mei-S332: (embryonic stage 16, RNA in situ); (embryonic stage 13, RNA in situ); 2 more
- CG30172: (embryonic stage 16, RNA in situ); (embryonic stage 15, RNA in situ); 2 more
- Brf (Brf RNA polymerase III subunit): (embryonic stage 15, RNA in situ); (embryonic stage 14, RNA in situ); 2 more
- CG3198: (embryonic stage 16, RNA in situ); (embryonic stage 13, RNA in situ); 2 more
- VhaAC45RP (VhaAC45-related protein): (embryonic stage 15, RNA in situ); (embryonic stage 16, RNA in situ); 2 more
- CG11122: (embryonic stage 16, RNA in situ); (embryonic stage 15, RNA in situ); 2 more
- Ptp99A: (embryonic stage 17, immunohistochemistry) PMID:1657402; (embryonic stage 12, immunohistochemistry) PMID:1657402; 5 more
- dpr1: (embryonic stage 14, RNA in situ); (embryonic stage 13, RNA in situ); 2 more
- CG8526: (embryonic stage 16, RNA in situ); (embryonic stage 15, RNA in situ); 2 more
- RPA1 (Replication protein A1): (embryonic stage 16, RNA in situ); (embryonic stage 14, RNA in situ); 2 more
- PRL-1: (embryonic stage 14, immunohistochemistry) PMID:23641863; (embryonic stage 13, RNA in situ) PMID:23641863; 2 more
- p130CAS: (embryonic stage 14, RNA in situ); (embryonic stage 13, RNA in situ); 2 more
- nod: (embryonic stage 14, RNA in situ); (embryonic stage 16, RNA in situ); 2 more
- tou: (embryonic stage 15, RNA in situ); (embryonic stage 14, RNA in situ); 2 more
- Dad: (third instar larval stage, in situ reporter) PMID:30476189; (larval stage, in situ reporter) PMID:30476189
- Cyt-c-p: (embryonic stage 13, RNA in situ); (embryonic stage 15, RNA in situ); 2 more
- Smg5: (embryonic stage 14, RNA in situ); (embryonic stage 13, RNA in situ); 2 more
- daw: (embryonic stage 14, RNA in situ); (embryonic stage 16, RNA in situ); 2 more
- egr: (embryonic stage 15, RNA in situ) PMID:12894227; (embryonic stage 16, RNA in situ) PMID:12894227; 4 more
- miple1: (embryonic stage 13, RNA in situ); (embryonic stage 16, RNA in situ); 2 more
- VAChT: (third instar larval stage, immunohistochemistry) PMID:16408306
- Srrm234: (embryonic stage 15, RNA in situ); (embryonic stage 16, RNA in situ); 2 more
- wry: (embryonic stage 16, RNA in situ); (embryonic stage 14, RNA in situ); 2 more
- CG10804: (embryonic stage 13, RNA in situ); (embryonic stage 15, RNA in situ); 2 more
- CG6418: (embryonic stage 15, RNA in situ); (embryonic stage 14, RNA in situ); 2 more
- Orc2 (Origin recognition complex subunit 2): (embryonic stage 13, RNA in situ); (embryonic stage 15, RNA in situ); 2 more
- PCNA: (embryonic stage 15, RNA in situ); (embryonic stage 14, RNA in situ); 2 more
- brwl: (embryonic stage 15, RNA in situ); (embryonic stage 13, RNA in situ); 2 more
- Mocs1: (wandering third instar larval stage, in situ reporter)
- lbm: (embryonic stage 15, RNA in situ); (embryonic stage 14, RNA in situ); 2 more
- Src42A: (embryonic stage 15, RNA in situ) PMID:8682295; (embryonic stage 13, RNA in situ) PMID:8682295; 3 more
- wech: (embryonic stage 13, RNA in situ); (embryonic stage 16, RNA in situ); 2 more
- CG3257: (embryonic stage 14, RNA in situ); (embryonic stage 16, RNA in situ); 2 more
- Pvf3: (embryonic stage 12, RNA in situ) PMID:11955438; (embryonic stage 13, RNA in situ) PMID:11955438; 1 more
- spidey: (embryonic stage 15, RNA in situ); (embryonic stage 16, RNA in situ); 2 more
- Appl: (larval stage, protein expression) PMID:2125311; (larval stage, immunohistochemistry) PMID:8764652; 5 more
- slbo: (wandering third instar larval stage, in situ reporter)
- slmb: (embryonic stage 16, RNA in situ); (embryonic stage 14, RNA in situ); 2 more
- CG3618: (embryonic stage 16, RNA in situ); (embryonic stage 15, RNA in situ); 2 more
- Prosap: (third instar larval stage, immunohistochemistry) PMID:29074576
- FucTA: (embryonic stage 16, RNA in situ); (embryonic stage 15, RNA in situ); 2 more
- CG7888 (uncharacterized protein): (embryonic stage 16, RNA in situ); (embryonic stage 15, RNA in situ); 2 more
- Vha68-1: (embryonic stage 15, RNA in situ); (embryonic stage 13, RNA in situ); 2 more
- odd (odd skipped): (late embryonic stage, RNA in situ) PMID:8878683
- VhaAC39-1: (embryonic stage 13, RNA in situ); (embryonic stage 14, RNA in situ); 2 more
- CG8149: (embryonic stage 13, RNA in situ); (embryonic stage 15, RNA in situ); 2 more
- Agps: (embryonic stage 14, RNA in situ); (embryonic stage 13, RNA in situ); 2 more
- mask: (embryonic stage 16, RNA in situ); (embryonic stage 14, RNA in situ); 2 more
- CG6765: (embryonic stage 15, RNA in situ); (embryonic stage 14, RNA in situ); 2 more
- Nrx-1: (embryonic stage 15, immunohistochemistry) PMID:17498701; (embryonic stage 17, immunohistochemistry) PMID:17498701; 14 more
- botv: (embryonic stage 15, RNA in situ); (embryonic stage 16, RNA in situ); 2 more
- Ndae1: (embryonic stage 16, RNA in situ); (embryonic stage 14, RNA in situ); 2 more
- CG4022 (uncharacterized protein): (embryonic stage 13, RNA in situ); (embryonic stage 14, RNA in situ); 2 more
- CG31368: (embryonic stage 15, RNA in situ); (embryonic stage 16, RNA in situ); 2 more
- Mfap1: (embryonic stage 15, RNA in situ); (embryonic stage 14, RNA in situ); 2 more
- LanB1: (embryonic stage 15, immunohistochemistry) PMID:10705444; (embryonic stage, protein expression) PMID:1425586

Structure: larval ventral nerve cord
Region of the larval central nervous system posterior to the gnathal neuromeres (Clark et al., 2018; Eschbach and Zlatic, 2020; Miroschnikow et al., 2020). It consists of three thoracic neuromeres, eight abdominal neuromeres and a terminal plexus (Clark et al., 2018).
Identifier: FBbt:00001102
Synonyms: larval ventral ganglion; vnc
Parent terms: is a ventral nerve cord; is a ganglion; is a ventral ectoderm derivative; part of larval central nervous system
Child terms with annotated genes: larval ventral nerve cord commissure (20); larval channel glial cell (25); larval A-subperineurial glial cell (14); medial dorsal subperineurial glial cell (12); dorsal lateral subperineurial glial cell (12); ventral lateral subperineurial glial cell (13); lateral ventral subperineurial glial cell (11); medial ventral subperineurial glial cell (11); medial lateral subperineurial glial cell (2); larval fpCC neuron (1); RP neuron (51); EG neuron (1); larval segmental nerve root (9); larval intersegmental nerve root (27); ventral nerve cord synaptic neuropil subdomain (4); larval VNC neuropil glial cell (96); larval abdominal neuromere (23); larval thoracic neuromere (12); period-positive median segmental interneuron (1); cell body rind of larval ventral nerve cord (23); embryonic/larval midline of ventral nerve cord (2)
